anterior lateral mesoderm
Danio rerio, FishEnrichr library Anatomy GeneRIF Predicted zscore

Set type: genes predicted for the term from their co-expression with genes already linked to it

Genes (54):
fgfr1a, sae1, amotl2a, gbx1, chrd, rac1a, apela, vrtn, akap12b, rbmx, tbxta, grhl3, dvl2, foxa3, her7, ddx27, snai1a, gsc, cyp26a1, fgf3, ccnd1, pou5f3, noto, sox11b, gna13b,
vox, her1, dld, mych, klf17, has2, sall4, alcamb, ddx39ab, fzd7b, fbl, metap2b, stm, bmp2b, snw1, cdx4, gpc4, hdac1, tdgf1, ctcf, wnt8-2, tp53, smarca4a, smo, eve1,
foxi1, chd7, uhrf1, etv4
